# CURI complex

Organism: Drosophila melanogaster
Source: Gene Ontology annotations
Aspect: cellular component
Evidence codes: IBA biological aspect of ancestor

A protein complex that is involved in the transcription of ribosomal genes. In Saccharomyces this complex consists of Ckb2p, Utp22p, Rrp7p and Ifh1p.

Genes annotated directly (2):
- CG9107 (uncharacterized protein): part of, IBA
- Mat89Ba (Maternal transcript 89Ba): part of, IBA

Identifier: GO:0032545
Parent terms: is a nuclear protein-containing complex
